CITED2 (Cbp/p300 interacting transactivator with ED-rich tail 2)
Homo sapiens, RegNetwork

Targets (9):
MMP13, CREBBP, EP300, TFAP2A, LHX2, HIF1A, LHX3, MMP1, TFAP2C
